peptide antigen transport
Canis lupus familiaris, Gene Ontology annotations

The directed movement of a peptide antigen into, out of or within a cell, or between cells, by means of some agent such as a transporter or pore. The peptide antigen is typically, but not always, processed from an endogenous or exogenous protein.

Identifier: GO:0046968
Parent terms: is a peptide transport; part of antigen processing and presentation of peptide antigen
Aspect: biological process
Evidence codes: IEA electronic annotation

Genes annotated directly (1):
- TAP2 (transporter 2, ATP binding cassette subfamily B member): involved in, IEA
